# columns

Organism: Homo sapiens
Source: Harmonizome dataset GeneRIF Biological Term Annotations
Set type: biological term
Association: gene-biological term associations from literature-supported statements describing functions of genes
Measurement: association by literature curation

Genes (10):
- CCN1 (cellular communication network factor 1)
- CYP7A1 (cytochrome P450 family 7 subfamily A member 1)
- DLX3 (distal-less homeobox 3)
- FLVCR1 (FLVCR choline and heme transporter 1)
- MUC1 (mucin 1, cell surface associated)
- MUC16 (mucin 16, cell surface associated)
- PVALB (parvalbumin)
- S100A1 (S100 calcium binding protein A1)
- S100A11 (S100 calcium binding protein A11)
- SERPINF1 (serpin family F member 1)
